Bone-specific cell, Bone marrow
Homo sapiens, CellMarker 2.0

Papers: Genetic profiling of human bone marrow and adipose tissue-derived mesenchymal stem cells reveals differences in osteogenic signaling mediated by graphene. Journal of nanobiotechnology 2021 (PMID 34551771)
Tissue: Bone marrow
Condition: normal

Marker genes (6):
- BMP2 (bone morphogenetic protein 2): experiment (PMID 34551771)
- COL I: experiment (PMID 34551771)
- RUNX2 (RUNX family transcription factor 2): experiment (PMID 34551771)
- BGLAP (bone gamma-carboxyglutamate protein): experiment (PMID 34551771)
- ALPL (alkaline phosphatase, biomineralization associated): experiment (PMID 34551771)
- SPP1 (secreted phosphoprotein 1): experiment (PMID 34551771)
